Gene set: 3-(2-(4-(3-chloro-2-methylphenyl)1-piperazinyl)ethyl)5,6-dimethoxy-1-(4-imidazolylmethyl)-1H-indazol dihydrochloride 3.5 hydrate
Species: Homo sapiens
Database: Harmonizome dataset CTD Gene-Chemical Interactions
Link: http://ctdbase.org/detail.go?type=chem&acc=C109602
Set type: chemical
Association: gene-chemical associations by manual literature curation
Measurement: association by literature curation

Genes (9):
- CYP1A2 (cytochrome P450 family 1 subfamily A member 2)
- CYP2C19 (cytochrome P450 family 2 subfamily C member 19)
- CYP2C8 (cytochrome P450 family 2 subfamily C member 8)
- CYP2C9 (cytochrome P450 family 2 subfamily C member 9)
- CYP2D6 (cytochrome P450 family 2 subfamily D member 6 (gene/pseudogene))
- CYP3A4 (cytochrome P450 family 3 subfamily A member 4)
- NOS1 (nitric oxide synthase 1)
- NOS3 (nitric oxide synthase 3)
- PARP1 (poly(ADP-ribose) polymerase 1)
